Organism: Drosophila melanogaster
Source: FlyEnrichr library GO Biological Process GeneRIF
Set type: genes linked to the term through PubMed papers that mention both

Genes (12):
polo, Klp10A, ana1, cnn, SAK, Cep135, asl, Cdk1, Sas-4, ana2, Sas-6, Root

Set: centriole assembly (GO:0098534)
